# SUCLG2

Organism: Homo sapiens
Source: Harmonizome dataset Pathway Commons Protein-Protein Interactions
Set type: interacting protein
Association: protein-protein associations from low-throughput or high-throughput protein-protein interaction data
Measurement: association by data aggregation

succinate-CoA ligase, GDP-forming, beta subunit. This gene encodes a GTP-specific beta subunit of succinyl-CoA synthetase. Succinyl-CoA synthetase catalyzes the reversible reaction involving the formation of succinyl-CoA and succinate. Alternate splicing results in multiple transcript variants. Pseudogenes of this gene are found on chromosomes 5 and 12. [provided by RefSeq, Apr 2010] (NCBI Entrez Gene Database, 8801)

Genes (466):
JUN, AGK, PGD, RPS16, ZNF354B, NEURL4, TRPM1, RALGAPA1, RUNX2, ABCA9, PPP2R3B, MRPS12, PADI2, HOXB5, LCN12, MRPL33, MTRF1L, CFL1, TSNAX, SNX19, MRPS18A, MRPL51, PLA2G4A, SNRPD2, BICRA,
TRRAP, MRPS35, RRP1B, USP36, MRPS33, FTSJ1, ZNF541, MRPL39, TNFRSF18, NAIP, UBTF, RFX7, MRPL55, FZD10, TPP1, SEPTIN9, GADD45GIP1, NUP98, MYO18A, MRPL47, MAP7D1, CSMD2, ITGAL, TUBA4A, ZBTB18,
CNTN5, MRPL54, MRPL30, SMTN, MRPL2, NPC1L1, NAV3, SDF2, YWHAH, TUBB3, EHHADH, AHNAK2, KANK2, DDX47, MTRF1, MUC3A, ZC3H7B, MRPS5, DACT1, ABRA, MRPL43, MRPL46, CHCHD1, PLOD2, AIFM2,
XYLT1, PRDX6, DYNLRB1, MAP1A, MRPL24, ABCA1, TUBB6, DNAH8, MAGI1, HBB, KARS1, DDX24, NUP155, MRPL4, DIRAS2, S100A8, TDG, KALRN, MIDEAS, F7, DAP3, H2AZ1, LOX, PHF20, CTTN,
CLSTN1, CAMK2G, ANLN, SEC61A1, DENND3, FAF2, USP46, MAP3K7, MRPL32, TXN, SUCLG1, KIF20B, MRPS7, TMEM131L, CALD1, WDFY3, ST6GALNAC6, USP12, PDHA1, MRPL40, MRPL13, GPR158, NOMO2, MRPL27, ACADSB,
SEC11C, MDM2, MAP3K1, PML, DENND6B, PKM, HERC2, RNASET2, UNC45A, TNR, RUNX1, TRMT2A, PITRM1, CEP170, TNPO3, BUB1, BRWD1, TMPRSS11A, SAAL1, H3-3A, SMARCA5, ALB, ARID4B, ARID5B, HOXA10,
PPA2, PHLPP1, RBFOX2, MRPL12, NDUFS2, USP10, S100A16, HSD17B4, ZNF703, ZBTB40, TAF2, AP4B1, SCAF4, ADNP, MRPS17, TNS2, ALPK3, SLC1A5, CDK5RAP2, SQOR, CDC26, CFAP91, NFIL3, DYNC1LI1, MRPL17,
CNOT11, HK1, MRPS25, DMWD, SGO2, SRM, MRPL58, CLEC11A, SIPA1L3, PHF6, IMMT, MRPL21, H2AC4, PRR11, MRPS11, MRPS31, USP19, ATP6V1D, ZC3H18, KMT2A, SCRIB, P4HA2, VARS1, C4A, TNPO1,
SDHA, RPS21, GABRR1, ZNF740, OPHN1, BPTF, CTSB, UQCRFS1, MIB1, POLR3A, TBL2, MRPL10, SGCG, OAT, MRPS27, ATM, NUP160, MRPL37, XKRX, ARG1, QPCTL, ETV3, ATP5PO, ATAD1, TMEM33,
CDC37, ETV6, HADHB, SPNS1, ATP5F1C, PDS5B, MAGEB10, CENPV, MAST4, MYO1D, ACTC1, ERBIN, MRPS16, EPC1, MRPL52, MCTP2, TRIM21, CYBA, SEC61A2, PREX2, DDX51, NCOR1, TRAP1, PSMA3, SHANK2,
MRPS34, NPEPPS, DPM1, CKAP4, POLG, LGALS1, MRPS14, PFDN2, DUSP15, TPH1, NPR1, HNRNPC, FOXC2, MRPL16, MATN4, ZFHX3, CHAF1B, SMYD4, CEP55, CUL3, MRPL28, UBA52, IL1B, MRPL36, CALCOCO2,
FKBP8, YAF2, PARK7, GTF3C4, SPATA31H1, H1-1, RIMS2, MRPL15, CDV3, RRM1, MRPL22, NDUFA5, MRPS18C, PCBP2, GEMIN5, KGD4, PRKAR1B, MED12L, CNOT4, CSF1, MRPL42, MRPL14, KCNG3, MRPL19, PTCD3,
KIAA0319, MFHAS1, SYNE1, SUMO2, ARFGAP1, MYC, MRPL44, ERP44, MRPS30, RBM10, SNRPF, RBFA, ELFN1, MCM4, RPP30, BAHCC1, EXOSC1, HIRA, DNAJB12, IDH3A, BRD10, MRPS21, SETX, SERPINH1, ZZEF1,
ZNF586, RPL26L1, FRMD6, NRDC, KIF12, CTR9, SH3RF1, FRMPD4, MRPS15, IGF2BP2, RBM39, CYP2U1, HSPB1, MRPL53, SEC22B, MRPS22, ZNF106, LRP1B, RPS27L, LBX2, GPR143, MRPS28, CCM2L, H2BC14, FANCM,
RPRD2, PRG4, HMOX2, MRPL18, ACACB, MUC5AC, DCXR, LUZP1, NDUFV2, IL16, MRPS9, CDC42EP1, SAMD9L, SARS2, ACACA, MRPL1, MRPS24, TRABD2A, NCOR2, FAM117B, TEX2, KLF10, RAB11FIP5, SBNO2, MRPL50,
WDR48, DHX58, EP400, MRPL11, FERMT3, MRPS26, LRPPRC, PSMC1, MRPL49, USP48, LGALS7B, DIP2B, MRPL35, CBFB, MCF2L2, MAX, MRPL3, GALK1, SACS, AGPAT1, AURKAIP1, HCFC2, MRPL23, CDK1, FOSL2,
ABCB1, PITX2, CPSF2, PSMD2, SDHAF2, MRPL9, OTUD4, CAPZB, SDF4, POP4, WIPF1, GCN1, ECT2, UBA1, LIMS1, INSM1, ADAMTS20, MRPL45, GSK3B, SLC25A10, FZR1, PTBP1, PPIP5K2, PDLIM4, PYGL,
CTBP1, OBSCN, PALD1, MRPL41, SMC6, GFPT1, MRPL34, RPS2, MRPS6, PLEKHH1, MRPS23, FASTKD1, CAVIN3, SRPRB, RAD50, TUFM, TRAK1, NPTX2, AHNAK, CACNA1G, PDHA2, MRPS18B, PFKP, MRPS10, SHE,
CROCC, MRPL20, CSE1L, MAP3K5, FLNA, MRGBP, MRPL48, TENM2, MRPL38, DOCK7, UBC, MRTFA, PRRC2A, RAG1, AJAP1, FN1

Link: http://www.ncbi.nlm.nih.gov/gene/8801
